GO term: antioxidant activity
Species: Xenopus laevis
Database: Gene Ontology annotations
Description: Inhibition of the reactions brought about by dioxygen (O2) or peroxides. Usually the antioxidant is effective because it can itself be more easily oxidized than the substance protected. The term is often applied to components that can trap free radicals, thereby breaking the chain reaction that normally leads to extensive biological damage.
Identifier: GO:0016209
Parent terms: is a molecular_function
Child terms with annotated genes: glutathione-disulfide reductase (NADPH) activity (1); peroxidase activity (35); superoxide dismutase activity (8); thioredoxin-disulfide reductase (NADPH) activity (5); glutathione dehydrogenase (ascorbate) activity (4)
Aspect: molecular function
Evidence codes: IEA electronic annotation

Genes annotated directly: enables, IEA (9):
prdx1.L, prdx1.S, prdx2.L, prdx3.L, prdx3.S, prdx4.L, prdx4.S, prdx6.L, prdx6.S

Further genes annotated to more specific terms (44):
sod1.L, cat.3.L, gpx7.L, gpx8.L, gpx1.L, cygb.L, ptgs2.S, ptgs1.S, gpx3.S, sod1.S, selenot.L, cat.L, gpx4.S, pxdn.S, cat.2.S, ptgs2.L, sod2.L, nxn.L, clic1.L, clic1.S, cat.2.L, gby.L, mpo.L, gstk1.S, cygb.S,
prdx5.S, gpx3.L, gpx7.S, cat.3.S, txnrd3.L, gsto1.S, gstk1.L, pxdn.L, gpx8.S, prdx5.L, gsr.L, mpo.S, nxn.S, sod2.S, sod3.S, gsto2.L, gpx4.L, selenot.S, epx.L
